Organism: Homo sapiens
Source: Enrichr library DisGeNET
Set type: genes associated with a disease
Resource: https://www.disgenet.org

Genes (15):
- ACAN (aggrecan)
- CD37 (CD37 molecule)
- CRP (C-reactive protein)
- DKK1 (dickkopf Wnt signaling pathway inhibitor 1)
- HLA-C (major histocompatibility complex, class I, C)
- HLA-DPB1 (major histocompatibility complex, class II, DP beta 1)
- HLA-DRB1 (major histocompatibility complex, class II, DR beta 1)
- IBD4 (inflammatory bowel disease 4)
- IL23R (interleukin 23 receptor)
- NOD2 (nucleotide binding oligomerization domain containing 2)
- POMC (proopiomelanocortin)
- RBM45 (RNA binding motif protein 45)
- SOST (sclerostin)
- TNF (tumor necrosis factor)
- VCAN (versican)

Gene set: Sacroiliitis
